Disease: hereditary ovarian carcinoma
Species: Homo sapiens
Database: Rat Genome Database disease ontology annotations
Description: An ovary epithelial cancer that has developed in relatives of patients that have a history of ovarian carcinoma.
Identifier: DOID:6901
Synonyms: familial ovarian carcinoma
Parent terms: is a ovarian carcinoma
Evidence codes: IAGP association of genotype and phenotype

Genes annotated directly (1):
- RAD51C (RAD51 paralog C): IAGP from ClinVar PMID:25741868
